Organism: Caenorhabditis elegans
Source: Alliance of Genome Resources disease annotations
Evidence codes: IEA electronic annotation

Associated genes (2):
- gnrr-1 (G-protein coupled receptors family 1 profile domain-containing protein): implicated via orthology, IEA based on GNRHR (Hsa), Gnrhr (Mmu)
- egl-15 (Myoblast growth factor receptor egl-15;receptor protein-tyrosine kinase): implicated via orthology, IEA based on FGFR1 (Hsa)

Disease: hypogonadotropic hypogonadism 7 with or without anosmia
A hypogonadotropic hypogonadism that has material basis in homozygous or compound heterozygous mutation in the GNRHR gene on chromosome 4q13, sometimes in association with mutation in another gene. No patients with anosmia have been reported.
Identifier: DOID:0090078
Synonyms: GNRHR-related condition; GNRHR-RELATED DISORDERS; HH7; idiopathic hypogonadotropic hypogonadism; IHH; ISOLATED CONGENITAL HYPOGONADOTROPIC HYPOGONADISM
Parent terms: is a autosomal recessive disease; is a hypogonadotropic hypogonadism
